Organism: Homo sapiens
Source: Enrichr library DisGeNET
Set type: genes associated with a disease
Resource: https://www.disgenet.org

Genes (11):
AQP3, C1QBP, CD8A, CDX2, ING2, MMP9, MUC2, REG4, SERPINB5, TIMP1, TP53

Gene set: Intestinal metaplasia of gastric mucosa
